coh-1 (Rad21/Rec8-like protein C-terminal eukaryotic domain-containing protein;Rad21_Rec8 domain-containing protein)
Caenorhabditis elegans, ChIP-Atlas target genes

Method: ChIP-seq peaks within 1 kb of the transcription start site, averaged over public experiments; at most 1,000 genes are listed

Genes ranked by mean peak score (664):
C26H9A.3, C55C3.8, Y80D4G.2, trf-2, clec-9, Y62E10A.3, Y57G11C.8, frm-5.2, K08D8.6, K08D8.1, Y57G11C.1130, sre-47, Y51B9A.5, fbxa-75, F39E9.14, srh-246, his-37, C50F4.6, clc-23, Y47H10A.4, ZK1053.2, Y8A9A.2, Y62H9A.7, gei-4, rps-28,
Y41D4B.4, asp-19, C53C11.4, rgs-8.2, rab-14, nipi-3, rgs-8.1, ins-39, C09E7.7, Y71A12B.12, F58D5.5, srh-2, spcs-3, K12H4.6, K12H4.5, K12H4.3, ugt-24, C49A9.6, Y23H5B.3, mbk-1, clec-223, bet-2, cnnm-2, R04E5.9, elk-2,
T13G4.4, sdz-19, sym-4, F13C5.2, vps-51, lin-35, fbxa-221, syp-4, Y59A8B.24, F20D12.12, EGAP1.1, Y39G10AR.11, K08E7.8, pkhm-2, Y62F5A.12, rpl-11.2, ZK1248.17, H41C03.3, Y41D4A.6, Y41D4A.4, rpa-2, rpl-3, T27A8.7, str-52, srbc-20,
hmg-1.1, fkh-7, eel-1, set-21, rpl-7A, spc-1, myrf-2, atf-6, sta-1, cdk-7, W05H7.1, srz-32, irld-1, pqn-51, K11D12.14, rpb-5, atfs-1, Y81B9A.2, lgc-26, Y18D10A.4, czw-1, Y71G12B.31, saeg-2, unc-60, F53E2.2,
sec-3, pck-1, nlp-4, kin-14, F59C6.18, tub-2, sld-2, larp-5, Y71G12A.5, wdr-23, unc-14, rps-16, mut-15, his-18, his-17, frpr-13, fib-1, puf-9, atat-2, T12G3.4, T12G3.2, unc-73, nduf-6, din-1, K08F11.1,
mtm-3, iff-2, F54C9.14, rpms-1, rps-24, ivns-1, C18B2.4, nsf-1, adr-1, pqn-59, let-526, T28B8.1, K02C4.5, C24H10.2, eef-1A.2, Y43F8C.3, imp-2, hil-1, enpl-1, unc-82, cebp-1, sms-2, C26B2.7, vha-12, his-66,
his-65, his-58, his-57, his-47, aakg-5, his-9, his-26, his-25, his-14, his-13, his-10, epg-9, acs-2, osgn-1, his-50, his-49, his-28, his-27, M02D8.3, K06C4.1, F07B7.8, B0284.3, Y62E10A.13, cey-1, egg-5,
cyp-31A2, T12B3.3, rund-1, lin-66, eor-2, Y39E4B.6, C04A11.5, pqn-42, lsm-6, fbxb-58, T13C5.6, C14F11.7, wwp-1, icd-2, Y54G2A.26, nhr-32, C17H11.4, chd-7, sucl-1, clec-175, pqn-18, F52E10.4, eat-6, tasp-1, rnf-113,
pak-2, K01G5.10, C45B11.9, C45B11.8, his-34, his-33, his-30, his-29, F48F7.6, rpn-6.1, klp-6, F57B9.1, xbp-1, F42A9.11, vha-8, epg-7, C17H12.2, twf-2, rpm-1, K02E2.11, srv-21, hmg-11, clec-140, T05A7.6, scpl-3,
his-44, his-43, his-16, his-15, his-12, his-11, zip-2, serp-1.1, dhhc-9, unc-115, calm-1, unc-84, F17E5.2, C18B12.4, C33A11.2, crt-1, rps-13, nfx-1, unc-85, hrpr-1, hil-3, maph-1.1, coel-1, ost-1, nrde-2,
egl-30, C53H9.4, C06A6.2, zfp-3, unc-116, his-54, his-53, his-52, his-51, his-22, his-21, his-20, his-19, glit-1, dnj-14, cec-1, Y40C5A.4, F13H8.2, vha-15, syd-2, supr-1, dnj-28, F46H5.2, rsu-1, nduf-2.2,
dlc-1, pole-3, pqn-87, lin-59, rpl-35, erd-2.1, Y54F10BM.9, T26A8.4, pdtf-1, F47D12.9, sav-1, wip-1, mrps-10, larp-1, his-32, his-31, spd-5, npp-6, mig-38, aak-2, F40F11.3, C34D4.4, lin-40, his-60, his-59,
atp-3, Y43F8B.2, F27C1.2, unc-76, pdi-6, W06D4.3, sdc-2, his-48, ekl-5, acs-13, F57G12.1, rpl-5, rme-4, nhr-48, col-38, C04B4.6, hsp-3, C15H9.5, rpl-15, rme-1, pkc-3, ogt-1, K11H12.8, K11H12.1, set-20,
mars-1, dpy-22, R05D7.2, K04C1.2, H27M09.5, F58B3.6, F19B10.13, W02B3.3, mnk-1, lmp-1, hsp-12.3, akt-2, usp-4, F38E11.9, vab-10, ppm-2, klp-13, hmg-1.2, his-62, his-61, his-6, his-5, cnt-1, K11D2.4, C09H10.5,
F10D7.5, dhhc-1, dcp-66, F10E7.5, ain-2, T09B4.5, ztf-9, rpl-10a, dnj-5, Y71F9AL.9, set-4, Y54G11A.2, Y1A5A.1, C36E8.6, trap-2, selt-1.1, pde-6, ile-2, his-8, his-7, cnx-1, ZC506.1, Y95B8A.6, C14A11.9, tag-325,
ret-1, gei-8, tre-2, pab-2, Y94H6A.5, T04F8.2, sec-61.G, enu-3.1, smrd-1, F32D8.7, F32D8.13, chup-1, srm-3, pat-6, gmeb-1, amph-1, F53A2.9, ztf-27, ubxn-3, rab-7, mex-1, mans-3, hpo-34, ZC13.1, Y105C5A.1272,
Y105C5A.1268, W03C9.5, F43G6.8, F40B5.2, C27C12.4, C27C12.1, ccdc-47, rbg-1, plp-2, ntl-2.1, dyci-1, K01A2.10, C04C11.25, mdt-8, epg-2, daf-19, R13A5.7, mlk-1, abts-1, dpsm-1, T24B8.3, F33E2.4, smg-8, rps-19, hsr-9,
hrde-4, atg-4.1, apm-3, apa-2, algn-5, Y45G5AM.9, K04B12.2, mstr-1, unc-112, hrg-1, ZK550.6, ZC416.2, F26D10.13, F22D3.4, unc-64, nra-3, gpx-6, atg-16.2, Y43F8B.23, rbr-2, mrck-1, mans-1, klp-7, bed-2, Y53G8AM.2,
F09C8.2, vps-25, sma-2, ethe-1, aha-1, R02F2.1, C43G2.3, C25A1.15, wrb-1, ttll-4, nhr-49, mep-1, lin-49, Y50D4A.6, T14B4.9, T14B4.3, H28G03.2, taf-12, mau-2, ipla-3, gap-3, cyn-11, T01B7.5, K02E2.6, C18A11.1,
let-70, klc-1, epc-1, dlg-1, atg-7, aco-1, Y111B2A.12, T14G11.1, taf-5, R10E11.5, M60.4, F30F8.5, pod-2, nhr-41, aakg-1, W09B6.4, R12E2.13, D2096.7, vha-1, sqv-3, nhr-35, jph-1, hlh-30, Y57G11C.5, K02A6.3,
xnd-1, sto-4, nurf-1, madf-11, wshc-2, wdr-37, rsf-1, oac-12, moe-3, mif-4, ipla-6, T24D8.6, xnp-1, teg-1, mcm-10, elpc-4, egl-4, dab-1, cst-2, cpsf-1, Y19D2B.2, F49E2.5, F38B7.3, F38B7.17, C24A8.6,
srp-7, perm-3, htp-1, hrpf-1, gpc-2, dhs-9, allo-1, adm-2, F20D1.3, tag-340, nhl-2, myrf-1, R119.5, C15H9.9, tag-278, sym-3, hecw-1, daf-14, elmd-1, C16H3.3, snpc-3.4, pat-9, nucb-1, hlh-2, crh-1,
pqn-80, mrp-5, spe-54, rps-27A, snx-13, snr-1, slrp-1, lbp-9, kin-29, hpo-2, hpl-1, fat-4, atx-2, atad-3, ecps-1, unc-37, pdi-2, drap-1, M01H9.3, lin-28, dhs-25, D1005.4, D1005.10, C29F9.8, pdi-1,
nfki-1, grl-11, ced-11, H37A05.4, C14B1.2, tag-294, F44E5.4, F18H3.1, nhr-28, zfr-1, F27C1.4, pbs-3, gpb-2, fog-1, F21C10.10, swsn-7, pqe-1, pnp-1, nhr-1, lgl-1, hyl-2, cul-5, ZC8.6, Y92H12BR.3, Y92H12BR.2,
K10C3.4, F54H12.5, F02E9.3, F02E9.1, C35E7.4, C35E7.12, ipla-2, hsp-25, D1044.7, tba-1, hpd-1, cpi-2, cox-5B, act-4, mekk-3, cbp-1, Y97E10AR.1, wts-1, epn-1, ego-1, W09D10.5, T20F10.2, utx-1, tag-267, tag-266,
pygl-1, duo-3, srgp-1, W01C8.5, F12F6.1, cst-1, ugt-50, Y54G2A.72, mcm-3AP, nhr-40, ncap-1, hsp-16.49, hsp-16.11, Y110A2AR.1, Y22F5A.11, nubp-1, ercc-1, mdh-2, dpy-23, dao-4, ZC373.5, F20H11.4, T25B2.2, T02G5.15, T02G5.14,
fahd-1, ZK688.5, gldi-2, bus-12, idh-2, C34F6.7, C34F6.5, F15D3.5, emb-5, acy-1, sqrd-1, spat-3, D1044.6, F53E4.1
